# glycogen catabolic process

Organism: Danio rerio
Source: ZFIN single-gene phenotypes, by affected structure or process
Aspect: biological process

The chemical reactions and pathways resulting in the breakdown of glycogen, a polydisperse, highly branched glucan composed of chains of D-glucose residues.

Genes whose perturbation gives this phenotype (1):
- unm_m73: (process quality) unm_m73<m73/m73> (AB) ZDB-PUB-970210-28

Identifier: GO:0005980
Synonyms: glycogen breakdown; glycogen catabolism; glycogen degradation; glycogenolysis
Parent terms: is a glycogen metabolic process; is a glucan catabolic process
